# MET4 (Met4p)

Organism: Saccharomyces cerevisiae
Source: TFLink, small- and large-scale evidence

Targets (609):
AAD14 AAD15 AAD16 AAD3 AAH1 ABP140 ACE2 ACH1 ADE12 ADE3 ADH1 ADH2 ADH3 ADH4 ADH5 ADI1 ADK1 ADK2 AGA1 AHA1 AIM20 AIM33 AIM34 AKR1 ALD2
ALD3 ALD4 ALD5 ALD6 ALK1 AMN1 APE3 ARG1 ARG4 ARN1 ARN2 ARO10 ARO9 ARP10 ASF1 ASH1 ATG41 ATP19 ATP2 ATP20 AYT1 BAR1 BAT2 BDF1 BDS1
BGL2 BIO4 BNA3 BRE5 BRX1 BTN2 BUD21 BUD22 BUD4 CAK1 CCW12 CCW14 CCW22 CDC11 CDS1 CGR1 CHL4 CIN8 CLB6 CLN1 CLN2 COA4 COF1 COQ4 COS3
COS5 COS6 COT1 COX17 COX23 CPA1 CPR2 CSI2 CTA1 CTF18 CTT1 CUP1-1 CUP1-2 CUS1 CUZ1 CWP1 CWP2 CYS3 CYS4 CYT1 DAD1 DAD2 DBP10 DBP2 DBP3
DBP7 DCS2 DDR2 DEF1 DFR1 DIP5 DLD3 DRS1 DSE4 DUG2 DUG3 EAF7 ECM1 ECM13 ECM22 ECM33 ECM9 EFM4 EMI2 EMP46 ENB1 ENO1 ENO2 ERG25 ERG5
ESF1 EUG1 EXG1 FAA4 FBA1 FET3 FIT2 FIT3 FKS1 FLO10 FMC1 FMO1 FMP16 FMP40 FRD1 FRE1 FRE2 FRE3 FTR1 FYV6 FYV7 FZF1 GAC1 GAD1 GAL2
GAL3 GAR1 GAT2 GCV1 GCV2 GCV3 GDE1 GEP4 GIC2 GIN4 GLE1 GLK1 GLO1 GLY1 GND2 GPD1 GPP1 GPP2 GRE2 GRE3 GRX2 GRX8 GSH1 GSY2 GUA1
GUP1 GUT2 HAL1 HAP4 HAS1 HEL2 HHF1 HHO1 HHT1 HIT1 HMLALPHA2 HMRA1 HMRA2 HMS1 HMX1 HNT1 HO HOF1 HOM6 HOR7 HPT1 HRI1 HSC82 HSL1 HSP10
HSP12 HSP30 HSP31 HSP33 HSP60 HTA2 HTB1 HUA2 HUG1 HXT1 HXT11 HXT13 HXT15 HXT2 HXT5 HXT7 IDH1 IES4 IES5 IFH1 IKS1 IMD1 IMG2 IML2 INH1
INO1 IPI3 IPP1 IPT1 IRC19 IRC23 IRC8 ISF1 ITR1 IZH3 JEN1 KAR1 KAR5 KNH1 KRE28 KRR1 LEO1 LEU9 LOC1 LPP1 LRP1 LSB6 LSM3 LST7 LTV1
MAM33 MATALPHA2 MCD1 MCH1 MCH2 MDG1 MDH1 MDJ1 MDM30 MED6 MEF2 MEI4 MET1 MET10 MET14 MET16 MET17 MET2 MET22 MET28 MET3 MET30 MET32 MET5 MET6
MET8 MFA2 MGR1 MHT1 MIA40 MMM1 MMP1 MMT1 MNN4 MOH1 MPP6 MPS3 MRC1 MRH1 MRP10 MRP13 MRP8 MRPL24 MRPL33 MRPL39 MRPS16 MRPS17 MRS4 MRX11 MSA2
MSB2 MSC1 MSH2 MSO1 MSR1 MTC4 MTH1 MTR4 MUP1 MUP3 MXR1 NCB2 NCE102 NDE1 NDI1 NDJ1 NEW1 NIS1 NIT1 NOP58 NOP7 NQM1 NRM1 NRP1 NUD1
NUP42 OM45 OPT1 OPT2 ORC3 OYE3 PAU17 PBI2 PCL1 PCL5 PDB1 PDC6 PDE1 PDR16 PDS5 PET117 PET191 PET309 PEX2 PFK27 PGK1 PHO12 PHO3 PHO5 PHO84
PIC2 PIL1 PIR1 PIR3 PLB2 PLB3 PMA1 PMA2 PMP1 PMP2 PNG1 POL5 POP1 PPH21 PRM4 PRM5 PRP43 PRX1 PRY3 PSP2 PST1 PUB1 PUN1 PWP1 PXL1
PXR1 QRI5 RAD27 RAD51 RAD59 RAT1 RAX2 RCN2 RGI2 RGM1 RGS2 RIO1 RIP1 RIX1 RIX7 RKI1 RKM5 RMT2 RNH201 RNR1 RNY1 ROX1 RPA34 RPC31 RPC40
RPI1 RPL16A RPL17A RPL17B RPL18A RPL19A RPL1B RPL20A RPL21A RPL22A RPL23A RPL23B RPL24A RPL24B RPL25 RPL26A RPL26B RPL27A RPL29 RPL2B RPL3 RPL31A RPL31B RPL33B RPL34B
RPL35A RPL35B RPL37A RPL37B RPL40B RPL42A RPL42B RPL4B RPL6A RPL6B RPL7A RPL7B RPN4 RPP0 RPP1B RPS0A RPS10B RPS11A RPS11B RPS15 RPS16B RPS17A RPS18A RPS19A RPS1A
RPS1B RPS2 RPS21A RPS21B RPS22A RPS22B RPS23A RPS24A RPS24B RPS26A RPS30A RPS30B RPS4A RPS4B RPS5 RPS6A RPS7A RPS9B RPT3 RRG1 RRP12 RRP14 RRP3 RRP36 RRP5
RRT6 RSM18 RSM19 RSN1 RSR1 RTC3 RTK1 RTN2 RTS2 RTT107 SAM1 SAM2 SAM3 SAP185 SBP1 SCJ1 SCT1 SCW11 SDH2 SDH6 SEO1 SER3 SER33 SFG1 SIM1
SIR1 SIT1 SMA1 SMF3 SMI1 SMX2 SNO2 SNO4 SNZ1 SOD1 SOD2 SOK2 SOL4 SPC42 SPI1 SPL2 SPO12 SPO13 SPO16 SPO21 SPO71 SPO75 SPS4 SRL1 SRL3
SRO9 SRP21 SRP40 SRS2 SSA3 SSK22 STB2 STE11 STE12 STE2 STL1 STP4 STR3 STU2 SUL1 SUL2 SUN4 SUR1 SUR7 SVP26 SWE1 SWI5 SYO1 TDH1 TDH2
TDH3 TEF1 TFS1 THI74 TIF1 TIF5 TIM10 TIR2 TIS11 TKL2 TMA10 TMT1 TOM5 TOS1 TOS6 TPI1 TPS2 TRM2 TRM3 TSA2 TSR1 TYE7 UBX6 UGP1 URA10
URA7 URB1 USO1 UTP10 UTP11 UTR2 VEL1 VHR2 VHT1 VIK1 VMR1 VPS45 VPS54 WSC2 WSS1 YAP5 YAT2 YCT1 YEF3 YET3 YGP1 YHB1 YHP1 YIP3 YJU2
YME1 YPS3 YRO2 YSY6 ZEO1 ZPS1 ZRT1 ZTA1 ZWF1
